Organism: Rattus norvegicus
Source: Alliance of Genome Resources disease annotations
Evidence codes: IEA electronic annotation

Associated genes (1):
- Prdm16 (PR/SET domain 16): implicated via orthology, IEA based on PRDM16 (Hsa)

Disease: dilated cardiomyopathy 1LL
A dilated cardiomyopathy that has material basis in heterozygous mutation in the PRDM16 gene on chromosome 1p36.
Identifier: DOID:0081157
Synonyms: CMD1LL; PRDM16-RELATED CONDITION; PRDM16-RELATED CONGENITAL HEART DISEASE
Parent terms: is a autosomal dominant disease; is a Dilated Cardiomyopathy with Left Ventricular Noncompaction
